Organism: Mus musculus (genes given as human orthologs)
Source: Harmonizome dataset MPO Gene-Phenotype Associations
Set type: phenotype
Association: gene-phenotype associations from phenotyping studies of knockout mice
Measurement: association by various assays depending on phenotype

Genes (45):
APEX1, ATG16L1, BRD2, C3AR1, CASP4, CTSE, F3, GBP5, IFIT2, IL10, IL10RA, IL1A, IL1B, IL1R1, IL1RN, IL22, IL27RA, IL6R, IRAK4, LDLR, LIF, MEFV, MEP1A, NCOA3, NFE2L2,
NFKBIA, NFKBIB, NLRP3, PARP1, PCSK1, PILRB, PRF1, PRKCE, PTPN6, PYCARD, RAB27A, SMG1, SOCS2, STX11, TBK1, THBD, TIPE2, TLR2, TNF, TNFRSF1A

Set: abnormal circulating interleukin-1 level
anomaly in the amount in the blood of a soluble factor produced by monocytes, macrophages and other cells, which activates T-lymphocytes and potentiates their response to mitogens or antigens (Mammalian Phenotype Ontology, MP_0008589)
Link: http://www.informatics.jax.org/searches/Phat.cgi?id=MP:0008589
